Set: Brain - Frontal Cortex (BA9) Female 60-69
Species: Homo sapiens
Database: Enrichr library GTEx Tissues V8 2023
Set type: genes expressed above or below average in a tissue or tissue sample
Resource: https://gtexportal.org/home/

Up-regulated or higher (100):
- ADGRA1 (adhesion G protein-coupled receptor A1)
- AK5 (adenylate kinase 5)
- ANKRD24 (ankyrin repeat domain 24)
- ATRNL1 (attractin like 1)
- BRINP2 (BMP/retinoic acid inducible neural specific 2)
- CABP1 (calcium binding protein 1)
- CACNG3 (calcium voltage-gated channel auxiliary subunit gamma 3)
- CACNG5 (calcium voltage-gated channel auxiliary subunit gamma 5)
- CADM2 (cell adhesion molecule 2)
- CAMK2A (calcium/calmodulin dependent protein kinase II alpha)
- CAMK2N1 (calcium/calmodulin dependent protein kinase II inhibitor 1)
- CBLN2 (cerebellin 2 precursor)
- CCK (cholecystokinin)
- CHN1 (chimerin 1)
- CLEC2L (C-type lectin domain family 2 member L)
- CNTNAP2 (contactin associated protein 2)
- COL26A1 (collagen type XXVI alpha 1 chain)
- CREG2 (cellular repressor of E1A stimulated genes 2)
- CTNNA2 (catenin alpha 2)
- CTXN3 (cortexin 3)
- DLGAP1 (DLG associated protein 1)
- DPP10 (dipeptidyl peptidase like 10)
- EIF4E1B (eukaryotic translation initiation factor 4E family member 1B)
- ELAVL4 (ELAV like RNA binding protein 4)
- ENC1 (ectodermal-neural cortex 1)
- EPHX4 (epoxide hydrolase 4)
- FAM163B (family with sequence similarity 163 member B)
- FAM217B (family with sequence similarity 217 member B)
- FAM81A (family with sequence similarity 81 member A)
- FXYD7 (FXYD domain containing ion transport regulator 7)
- GABBR2 (gamma-aminobutyric acid type B receptor subunit 2)
- GABRG2 (gamma-aminobutyric acid type A receptor subunit gamma2)
- GLRB (glycine receptor beta)
- GRIA3 (glutamate ionotropic receptor AMPA type subunit 3)
- GRIN2A (glutamate ionotropic receptor NMDA type subunit 2A)
- HAPLN4 (hyaluronan and proteoglycan link protein 4)
- HCN1 (hyperpolarization activated cyclic nucleotide gated potassium channel 1)
- HECW1 (HECT, C2 and WW domain containing E3 ubiquitin protein ligase 1)
- HS3ST2 (heparan sulfate-glucosamine 3-sulfotransferase 2)
- HTR2A (5-hydroxytryptamine receptor 2A)
- KCNC2 (potassium voltage-gated channel subfamily C member 2)
- KCNH5 (potassium voltage-gated channel subfamily H member 5)
- KCNS1 (potassium voltage-gated channel modifier subfamily S member 1)
- KCNS2 (potassium voltage-gated channel modifier subfamily S member 2)
- KCNV1 (potassium voltage-gated channel modifier subfamily V member 1)
- KCTD16 (potassium channel tetramerization domain containing 16)
- KIAA1549L (KIAA1549 like)
- KIF5A (kinesin family member 5A)
- LCN15 (lipocalin 15)
- LHX2 (LIM homeobox 2)
- LINGO1 (leucine rich repeat and Ig domain containing 1)
- LMO4 (LIM domain only 4)
- LRFN2 (leucine rich repeat and fibronectin type III domain containing 2)
- LRFN5 (leucine rich repeat and fibronectin type III domain containing 5)
- MAPK10 (mitogen-activated protein kinase 10)
- MCF2L2 (MCF.2 cell line derived transforming sequence-like 2)
- MCHR2 (melanin concentrating hormone receptor 2)
- MGAT5B (alpha-1,6-mannosylglycoprotein 6-beta-N-acetylglucosaminyltransferase B)
- MPPED1 (metallophosphoesterase domain containing 1)
- NAP1L2 (nucleosome assembly protein 1 like 2)
- NAP1L3 (nucleosome assembly protein 1 like 3)
- NECAB1 (N-terminal EF-hand calcium binding protein 1)
- NEFL (neurofilament light chain)
- NEFM (neurofilament medium chain)
- NRCAM (neuronal cell adhesion molecule)
- NRG3 (neuregulin 3)
- NRGN (neurogranin)
- OLFM1 (olfactomedin 1)
- OLFM3 (olfactomedin 3)
- PDE6H (phosphodiesterase 6H)
- PLEKHM2 (pleckstrin homology and RUN domain containing M2)
- PNMA6A (PNMA family member 6A)
- POU6F2 (POU class 6 homeobox 2)
- PRKAR1B (protein kinase cAMP-dependent type I regulatory subunit beta)
- PTPRT (protein tyrosine phosphatase receptor type T)
- RAPGEF4 (Rap guanine nucleotide exchange factor 4)
- RGS4 (regulator of G protein signaling 4)
- RIMS3 (regulating synaptic membrane exocytosis 3)
- RORB (RAR related orphan receptor B)
- RPH3A (rabphilin 3A)
- RXFP1 (relaxin family peptide receptor 1)
- SCG3 (secretogranin III)
- SCN1A (sodium voltage-gated channel alpha subunit 1)
- SERPINI1 (serpin family I member 1)
- SLC35F1 (solute carrier family 35 member F1)
- SLC39A12 (solute carrier family 39 member 12)
- SNCB (synuclein beta)
- SOHLH1 (spermatogenesis and oogenesis specific basic helix-loop-helix 1)
- SULT4A1 (sulfotransferase family 4A member 1)
- SYN1 (synapsin I)
- SYT1 (synaptotagmin 1)
- SYT13 (synaptotagmin 13)
- SYT16 (synaptotagmin 16)
- TBR1 (T-box brain transcription factor 1)
- TESPA1 (thymocyte expressed, positive selection associated 1)
- TMEM132D (transmembrane protein 132D)
- VSNL1 (visinin like 1)
- YWHAH (tyrosine 3-monooxygenase/tryptophan 5-monooxygenase activation protein eta)
- ZDHHC22 (zDHHC palmitoyltransferase 22)
- ZNF365 (zinc finger protein 365)
